Organism: Saccharomyces cerevisiae S288C
Source: Alliance of Genome Resources disease annotations
Evidence codes: IEA electronic annotation

Associated genes (1):
- YVC1 (Yvc1p): implicated via orthology, IEA based on TRPV4 (Hsa)

Disease: autosomal dominant distal hereditary motor neuronopathy 8
An autosomal dominant distal hereditary motor neuronopathy that is characterized by congenital, non-progressive, predominantly distal, lower limb muscle weakness and atrophy with variable severity that has material basis in heterozygous mutation in the TRPV4 gene on 12q24.11.
Identifier: DOID:0111215
Synonyms: autosomal dominant benign distal spinal muscular atrophy; autosomal dominant congenital benign spinal muscular atrophy; congenital benign spinal muscular atrophy with contractures; congenital nonprogressive distal spinal muscular atrophy; congenital nonprogressive spinal muscular atrophy; DHMN8
Parent terms: is a autosomal dominant distal hereditary motor neuronopathy
